Organism: Homo sapiens
Source: miEAA, GO Annotations indirect mature

microRNAs (812):
hsa-let-7b-5p, hsa-let-7d-5p, hsa-let-7i-5p, hsa-miR-1-3p, hsa-miR-100-5p, hsa-miR-101-3p, hsa-miR-103a-2-5p, hsa-miR-103a-3p, hsa-miR-106a-3p, hsa-miR-106a-5p, hsa-miR-106b-5p, hsa-miR-10a-5p, hsa-miR-1180-5p, hsa-miR-1185-1-3p, hsa-miR-1185-2-3p, hsa-miR-1206, hsa-miR-1207-5p, hsa-miR-1208, hsa-miR-122-5p, hsa-miR-1225-3p, hsa-miR-1226-3p, hsa-miR-1228-3p, hsa-miR-1231, hsa-miR-1233-3p, hsa-miR-1233-5p,
hsa-miR-1236-3p, hsa-miR-1236-5p, hsa-miR-1238-3p, hsa-miR-124-3p, hsa-miR-1245a, hsa-miR-1246, hsa-miR-1249-5p, hsa-miR-1250-3p, hsa-miR-1252-3p, hsa-miR-1252-5p, hsa-miR-125a-3p, hsa-miR-125b-5p, hsa-miR-126-3p, hsa-miR-1265, hsa-miR-1266-5p, hsa-miR-127-5p, hsa-miR-1273h-5p, hsa-miR-1275, hsa-miR-1277-5p, hsa-miR-128-3p, hsa-miR-1281, hsa-miR-1284, hsa-miR-1285-3p, hsa-miR-1288-3p, hsa-miR-129-5p,
hsa-miR-1296-5p, hsa-miR-1297, hsa-miR-1299, hsa-miR-1301-3p, hsa-miR-1304-3p, hsa-miR-1305, hsa-miR-1307-3p, hsa-miR-130a-3p, hsa-miR-130a-5p, hsa-miR-130b-3p, hsa-miR-130b-5p, hsa-miR-132-3p, hsa-miR-1321, hsa-miR-1323, hsa-miR-133a-3p, hsa-miR-133b, hsa-miR-134-3p, hsa-miR-1343-5p, hsa-miR-136-5p, hsa-miR-138-1-3p, hsa-miR-139-5p, hsa-miR-140-3p, hsa-miR-141-3p, hsa-miR-142-3p, hsa-miR-143-5p,
hsa-miR-146a-3p, hsa-miR-1471, hsa-miR-148a-5p, hsa-miR-148b-3p, hsa-miR-149-3p, hsa-miR-149-5p, hsa-miR-151a-5p, hsa-miR-151b, hsa-miR-153-5p, hsa-miR-155-5p, hsa-miR-1587, hsa-miR-15a-5p, hsa-miR-16-5p, hsa-miR-17-5p, hsa-miR-181a-5p, hsa-miR-181b-5p, hsa-miR-181c-5p, hsa-miR-181d-3p, hsa-miR-181d-5p, hsa-miR-182-5p, hsa-miR-185-3p, hsa-miR-186-3p, hsa-miR-188-3p, hsa-miR-18a-3p, hsa-miR-18a-5p,
hsa-miR-18b-5p, hsa-miR-1909-3p, hsa-miR-190a-3p, hsa-miR-1911-3p, hsa-miR-1914-5p, hsa-miR-1915-3p, hsa-miR-192-5p, hsa-miR-193b-3p, hsa-miR-196a-3p, hsa-miR-197-3p, hsa-miR-197-5p, hsa-miR-1976, hsa-miR-199a-3p, hsa-miR-199a-5p, hsa-miR-199b-3p, hsa-miR-19a-3p, hsa-miR-19b-3p, hsa-miR-200a-3p, hsa-miR-200c-5p, hsa-miR-203a-3p, hsa-miR-203a-5p, hsa-miR-204-5p, hsa-miR-205-5p, hsa-miR-20a-5p, hsa-miR-20b-5p,
hsa-miR-21-5p, hsa-miR-211-5p, hsa-miR-2110, hsa-miR-2114-5p, hsa-miR-2116-3p, hsa-miR-212-3p, hsa-miR-212-5p, hsa-miR-214-5p, hsa-miR-215-3p, hsa-miR-215-5p, hsa-miR-216a-3p, hsa-miR-216a-5p, hsa-miR-216b-3p, hsa-miR-218-5p, hsa-miR-219b-5p, hsa-miR-221-3p, hsa-miR-221-5p, hsa-miR-222-5p, hsa-miR-2277-3p, hsa-miR-2392, hsa-miR-23a-3p, hsa-miR-23b-3p, hsa-miR-23c, hsa-miR-2467-5p, hsa-miR-25-3p,
hsa-miR-26a-5p, hsa-miR-26b-5p, hsa-miR-27a-3p, hsa-miR-27b-3p, hsa-miR-27b-5p, hsa-miR-296-3p, hsa-miR-297, hsa-miR-29a-3p, hsa-miR-29b-1-5p, hsa-miR-29b-2-5p, hsa-miR-301a-3p, hsa-miR-301b-3p, hsa-miR-302a-3p, hsa-miR-302a-5p, hsa-miR-302b-3p, hsa-miR-302c-3p, hsa-miR-302d-3p, hsa-miR-302e, hsa-miR-302f, hsa-miR-3065-5p, hsa-miR-30a-3p, hsa-miR-30a-5p, hsa-miR-30b-3p, hsa-miR-30b-5p, hsa-miR-30c-1-3p,
hsa-miR-30c-2-3p, hsa-miR-30c-5p, hsa-miR-30d-3p, hsa-miR-30d-5p, hsa-miR-30e-3p, hsa-miR-30e-5p, hsa-miR-31-5p, hsa-miR-3120-3p, hsa-miR-3120-5p, hsa-miR-3121-3p, hsa-miR-3122, hsa-miR-3125, hsa-miR-3126-5p, hsa-miR-3129-5p, hsa-miR-3130-3p, hsa-miR-3132, hsa-miR-3133, hsa-miR-3134, hsa-miR-3135b, hsa-miR-3140-3p, hsa-miR-3145-3p, hsa-miR-3150a-3p, hsa-miR-3154, hsa-miR-3155a, hsa-miR-3155b,
hsa-miR-3157-3p, hsa-miR-3160-3p, hsa-miR-3165, hsa-miR-3171, hsa-miR-3174, hsa-miR-3175, hsa-miR-3177-3p, hsa-miR-3179, hsa-miR-3181, hsa-miR-3183, hsa-miR-3185, hsa-miR-3187-5p, hsa-miR-3188, hsa-miR-3189-3p, hsa-miR-3190-3p, hsa-miR-3190-5p, hsa-miR-3191-5p, hsa-miR-3199, hsa-miR-32-5p, hsa-miR-3201, hsa-miR-3202, hsa-miR-320a-3p, hsa-miR-320b, hsa-miR-323b-5p, hsa-miR-324-3p,
hsa-miR-324-5p, hsa-miR-325, hsa-miR-328-3p, hsa-miR-329-3p, hsa-miR-329-5p, hsa-miR-331-3p, hsa-miR-335-3p, hsa-miR-335-5p, hsa-miR-338-3p, hsa-miR-338-5p, hsa-miR-33a-3p, hsa-miR-33a-5p, hsa-miR-33b-3p, hsa-miR-33b-5p, hsa-miR-340-3p, hsa-miR-342-5p, hsa-miR-345-5p, hsa-miR-34a-5p, hsa-miR-34c-5p, hsa-miR-3605-5p, hsa-miR-3609, hsa-miR-3613-3p, hsa-miR-3614-3p, hsa-miR-3614-5p, hsa-miR-3616-3p,
hsa-miR-3616-5p, hsa-miR-362-3p, hsa-miR-3620-5p, hsa-miR-3622b-5p, hsa-miR-363-3p, hsa-miR-3652, hsa-miR-3657, hsa-miR-3658, hsa-miR-365a-3p, hsa-miR-365b-3p, hsa-miR-3661, hsa-miR-3662, hsa-miR-3664-3p, hsa-miR-3664-5p, hsa-miR-3665, hsa-miR-3666, hsa-miR-3667-3p, hsa-miR-3667-5p, hsa-miR-367-3p, hsa-miR-3671, hsa-miR-3672, hsa-miR-3679-3p, hsa-miR-3680-3p, hsa-miR-3681-3p, hsa-miR-3689a-3p,
hsa-miR-3689b-3p, hsa-miR-3689c, hsa-miR-372-3p, hsa-miR-373-3p, hsa-miR-374c-5p, hsa-miR-375-3p, hsa-miR-376a-3p, hsa-miR-376b-3p, hsa-miR-376c-3p, hsa-miR-377-3p, hsa-miR-377-5p, hsa-miR-379-3p, hsa-miR-380-3p, hsa-miR-382-5p, hsa-miR-383-3p, hsa-miR-3909, hsa-miR-3911, hsa-miR-3913-5p, hsa-miR-3916, hsa-miR-3922-5p, hsa-miR-3924, hsa-miR-3929, hsa-miR-3934-5p, hsa-miR-3941, hsa-miR-3943,
hsa-miR-3944-5p, hsa-miR-3975, hsa-miR-3978, hsa-miR-409-5p, hsa-miR-410-3p, hsa-miR-410-5p, hsa-miR-411-3p, hsa-miR-423-3p, hsa-miR-425-3p, hsa-miR-4252, hsa-miR-4256, hsa-miR-4262, hsa-miR-4265, hsa-miR-4270, hsa-miR-4271, hsa-miR-4274, hsa-miR-4279, hsa-miR-4280, hsa-miR-4287, hsa-miR-4288, hsa-miR-4290, hsa-miR-4292, hsa-miR-4295, hsa-miR-4296, hsa-miR-4300,
hsa-miR-4308, hsa-miR-4310, hsa-miR-4316, hsa-miR-4318, hsa-miR-432-3p, hsa-miR-432-5p, hsa-miR-4322, hsa-miR-4423-5p, hsa-miR-4424, hsa-miR-4430, hsa-miR-4432, hsa-miR-4433a-3p, hsa-miR-4433b-5p, hsa-miR-4436b-5p, hsa-miR-4441, hsa-miR-4446-3p, hsa-miR-4446-5p, hsa-miR-4448, hsa-miR-4456, hsa-miR-4462, hsa-miR-4464, hsa-miR-4465, hsa-miR-4470, hsa-miR-4475, hsa-miR-4476,
hsa-miR-4478, hsa-miR-4485-5p, hsa-miR-4487, hsa-miR-4492, hsa-miR-4495, hsa-miR-4496, hsa-miR-4498, hsa-miR-449a, hsa-miR-449b-3p, hsa-miR-449b-5p, hsa-miR-4508, hsa-miR-450a-1-3p, hsa-miR-450b-5p, hsa-miR-4510, hsa-miR-4511, hsa-miR-4518, hsa-miR-4519, hsa-miR-451b, hsa-miR-452-3p, hsa-miR-452-5p, hsa-miR-4522, hsa-miR-4524a-3p, hsa-miR-4524b-3p, hsa-miR-4525, hsa-miR-4533,
hsa-miR-4534, hsa-miR-4537, hsa-miR-4539, hsa-miR-454-3p, hsa-miR-4540, hsa-miR-455-3p, hsa-miR-4634, hsa-miR-4638-5p, hsa-miR-4639-3p, hsa-miR-4642, hsa-miR-4643, hsa-miR-4645-5p, hsa-miR-4646-3p, hsa-miR-4650-3p, hsa-miR-4650-5p, hsa-miR-4651, hsa-miR-4656, hsa-miR-4659a-5p, hsa-miR-4659b-5p, hsa-miR-4660, hsa-miR-4662a-5p, hsa-miR-4663, hsa-miR-4664-5p, hsa-miR-4665-5p, hsa-miR-4666a-3p,
hsa-miR-4667-5p, hsa-miR-4668-3p, hsa-miR-4668-5p, hsa-miR-4669, hsa-miR-4670-3p, hsa-miR-4673, hsa-miR-4675, hsa-miR-4676-3p, hsa-miR-4679, hsa-miR-4680-5p, hsa-miR-4685-3p, hsa-miR-4687-5p, hsa-miR-4695-3p, hsa-miR-4696, hsa-miR-4698, hsa-miR-4700-5p, hsa-miR-4714-5p, hsa-miR-4715-5p, hsa-miR-4716-3p, hsa-miR-4717-5p, hsa-miR-4721, hsa-miR-4722-3p, hsa-miR-4723-3p, hsa-miR-4723-5p, hsa-miR-4724-5p,
hsa-miR-4725-3p, hsa-miR-4726-3p, hsa-miR-4728-5p, hsa-miR-4733-3p, hsa-miR-4735-3p, hsa-miR-4735-5p, hsa-miR-4739, hsa-miR-4741, hsa-miR-4747-5p, hsa-miR-4748, hsa-miR-4750-3p, hsa-miR-4753-3p, hsa-miR-4753-5p, hsa-miR-4754, hsa-miR-4755-5p, hsa-miR-4756-5p, hsa-miR-4757-5p, hsa-miR-4760-3p, hsa-miR-4762-5p, hsa-miR-4763-3p, hsa-miR-4765, hsa-miR-4768-3p, hsa-miR-4768-5p, hsa-miR-4775, hsa-miR-4776-3p,
hsa-miR-4778-3p, hsa-miR-4780, hsa-miR-4782-5p, hsa-miR-4786-3p, hsa-miR-4787-3p, hsa-miR-4789-5p, hsa-miR-4791, hsa-miR-4793-3p, hsa-miR-4793-5p, hsa-miR-4795-5p, hsa-miR-4803, hsa-miR-483-3p, hsa-miR-484, hsa-miR-485-5p, hsa-miR-487a-5p, hsa-miR-487b-5p, hsa-miR-488-3p, hsa-miR-489-3p, hsa-miR-491-5p, hsa-miR-494-5p, hsa-miR-499a-5p, hsa-miR-5000-5p, hsa-miR-5001-5p, hsa-miR-5003-3p, hsa-miR-5004-5p,
hsa-miR-5006-3p, hsa-miR-5007-5p, hsa-miR-500a-5p, hsa-miR-500b-3p, hsa-miR-501-5p, hsa-miR-5010-5p, hsa-miR-5011-3p, hsa-miR-5011-5p, hsa-miR-504-3p, hsa-miR-504-5p, hsa-miR-5047, hsa-miR-505-5p, hsa-miR-507, hsa-miR-508-5p, hsa-miR-5087, hsa-miR-5088-3p, hsa-miR-5089-3p, hsa-miR-5089-5p, hsa-miR-511-3p, hsa-miR-513a-3p, hsa-miR-513a-5p, hsa-miR-514a-3p, hsa-miR-514b-3p, hsa-miR-515-5p, hsa-miR-516b-5p,
hsa-miR-5189-5p, hsa-miR-5192, hsa-miR-5196-3p, hsa-miR-5196-5p, hsa-miR-5197-5p, hsa-miR-519a-3p, hsa-miR-519b-3p, hsa-miR-519c-3p, hsa-miR-519d-3p, hsa-miR-519d-5p, hsa-miR-519e-5p, hsa-miR-520a-3p, hsa-miR-520a-5p, hsa-miR-520b-3p, hsa-miR-520c-3p, hsa-miR-520d-3p, hsa-miR-520d-5p, hsa-miR-520e-3p, hsa-miR-520g-3p, hsa-miR-520h, hsa-miR-524-5p, hsa-miR-525-5p, hsa-miR-526b-3p, hsa-miR-526b-5p, hsa-miR-532-3p,
hsa-miR-541-3p, hsa-miR-544a, hsa-miR-545-5p, hsa-miR-548ac, hsa-miR-548ae-3p, hsa-miR-548ah-3p, hsa-miR-548ah-5p, hsa-miR-548aj-3p, hsa-miR-548am-3p, hsa-miR-548aq-3p, hsa-miR-548as-3p, hsa-miR-548au-3p, hsa-miR-548av-3p, hsa-miR-548b-3p, hsa-miR-548bb-3p, hsa-miR-548c-3p, hsa-miR-548d-3p, hsa-miR-548g-3p, hsa-miR-548h-3p, hsa-miR-548j-3p, hsa-miR-548l, hsa-miR-548n, hsa-miR-548o-3p, hsa-miR-548s, hsa-miR-548x-3p,
hsa-miR-548z, hsa-miR-550a-3p, hsa-miR-552-3p, hsa-miR-556-5p, hsa-miR-557, hsa-miR-5571-5p, hsa-miR-5579-3p, hsa-miR-558, hsa-miR-5580-5p, hsa-miR-5586-3p, hsa-miR-5587-5p, hsa-miR-5588-3p, hsa-miR-5589-3p, hsa-miR-5590-5p, hsa-miR-5591-5p, hsa-miR-567, hsa-miR-5695, hsa-miR-5696, hsa-miR-5697, hsa-miR-5698, hsa-miR-570-3p, hsa-miR-5706, hsa-miR-573, hsa-miR-574-5p, hsa-miR-579-3p,
hsa-miR-590-3p, hsa-miR-593-3p, hsa-miR-593-5p, hsa-miR-603, hsa-miR-606, hsa-miR-607, hsa-miR-6073, hsa-miR-6074, hsa-miR-608, hsa-miR-6083, hsa-miR-6090, hsa-miR-612, hsa-miR-6127, hsa-miR-6128, hsa-miR-6129, hsa-miR-613, hsa-miR-6130, hsa-miR-6132, hsa-miR-6133, hsa-miR-615-3p, hsa-miR-616-3p, hsa-miR-6165, hsa-miR-619-5p, hsa-miR-623, hsa-miR-625-5p,
hsa-miR-628-3p, hsa-miR-630, hsa-miR-631, hsa-miR-632, hsa-miR-633, hsa-miR-634, hsa-miR-637, hsa-miR-6499-3p, hsa-miR-6500-3p, hsa-miR-6501-3p, hsa-miR-6501-5p, hsa-miR-6504-3p, hsa-miR-6506-5p, hsa-miR-6509-5p, hsa-miR-6512-3p, hsa-miR-6513-3p, hsa-miR-6513-5p, hsa-miR-6514-3p, hsa-miR-6515-5p, hsa-miR-6516-5p, hsa-miR-652-3p, hsa-miR-653-5p, hsa-miR-654-5p, hsa-miR-655-3p, hsa-miR-659-3p,
hsa-miR-660-3p, hsa-miR-660-5p, hsa-miR-661, hsa-miR-662, hsa-miR-664a-3p, hsa-miR-664b-3p, hsa-miR-665, hsa-miR-670-3p, hsa-miR-6715b-3p, hsa-miR-6720-5p, hsa-miR-6721-5p, hsa-miR-6722-3p, hsa-miR-6722-5p, hsa-miR-6726-5p, hsa-miR-6727-3p, hsa-miR-6731-5p, hsa-miR-6734-3p, hsa-miR-6736-3p, hsa-miR-6737-5p, hsa-miR-6742-5p, hsa-miR-6744-3p, hsa-miR-6746-5p, hsa-miR-6747-5p, hsa-miR-6749-5p, hsa-miR-6754-5p,
hsa-miR-6755-5p, hsa-miR-6756-5p, hsa-miR-6758-3p, hsa-miR-6758-5p, hsa-miR-676-5p, hsa-miR-6760-3p, hsa-miR-6763-5p, hsa-miR-6764-5p, hsa-miR-6766-5p, hsa-miR-6769a-5p, hsa-miR-6769b-3p, hsa-miR-6769b-5p, hsa-miR-6771-5p, hsa-miR-6773-3p, hsa-miR-6778-3p, hsa-miR-6778-5p, hsa-miR-6779-5p, hsa-miR-6780a-3p, hsa-miR-6780a-5p, hsa-miR-6780b-3p, hsa-miR-6780b-5p, hsa-miR-6785-5p, hsa-miR-6786-3p, hsa-miR-6786-5p, hsa-miR-6787-3p,
hsa-miR-6788-5p, hsa-miR-6790-3p, hsa-miR-6791-5p, hsa-miR-6794-5p, hsa-miR-6795-3p, hsa-miR-6797-5p, hsa-miR-6798-5p, hsa-miR-6799-5p, hsa-miR-6800-3p, hsa-miR-6801-3p, hsa-miR-6804-5p, hsa-miR-6807-5p, hsa-miR-6808-5p, hsa-miR-6809-3p, hsa-miR-6810-3p, hsa-miR-6811-3p, hsa-miR-6812-3p, hsa-miR-6812-5p, hsa-miR-6817-3p, hsa-miR-6818-3p, hsa-miR-6819-5p, hsa-miR-6821-3p, hsa-miR-6825-5p, hsa-miR-6826-3p, hsa-miR-6827-3p,
hsa-miR-6827-5p, hsa-miR-6829-5p, hsa-miR-6832-3p, hsa-miR-6833-3p, hsa-miR-6833-5p, hsa-miR-6835-3p, hsa-miR-6836-5p, hsa-miR-6838-3p, hsa-miR-6840-3p, hsa-miR-6846-3p, hsa-miR-6847-3p, hsa-miR-6849-3p, hsa-miR-6850-3p, hsa-miR-6852-3p, hsa-miR-6852-5p, hsa-miR-6856-5p, hsa-miR-6859-5p, hsa-miR-6860, hsa-miR-6864-3p, hsa-miR-6867-5p, hsa-miR-6868-3p, hsa-miR-6868-5p, hsa-miR-6870-5p, hsa-miR-6871-5p, hsa-miR-6872-3p,
hsa-miR-6873-3p, hsa-miR-6873-5p, hsa-miR-6875-5p, hsa-miR-6876-5p, hsa-miR-6878-5p, hsa-miR-6879-3p, hsa-miR-6880-5p, hsa-miR-6881-3p, hsa-miR-6883-5p, hsa-miR-6884-5p, hsa-miR-6885-3p, hsa-miR-6886-3p, hsa-miR-6887-3p, hsa-miR-6888-3p, hsa-miR-6888-5p, hsa-miR-6889-3p, hsa-miR-6890-3p, hsa-miR-6893-5p, hsa-miR-6894-5p, hsa-miR-6895-3p, hsa-miR-7-5p, hsa-miR-7106-5p, hsa-miR-711, hsa-miR-7110-3p, hsa-miR-7111-3p,
hsa-miR-7111-5p, hsa-miR-7114-3p, hsa-miR-7114-5p, hsa-miR-7151-3p, hsa-miR-7154-3p, hsa-miR-7156-3p, hsa-miR-7157-5p, hsa-miR-7160-5p, hsa-miR-718, hsa-miR-744-3p, hsa-miR-744-5p, hsa-miR-7515, hsa-miR-762, hsa-miR-764, hsa-miR-766-3p, hsa-miR-766-5p, hsa-miR-767-5p, hsa-miR-7703, hsa-miR-7847-3p, hsa-miR-7850-5p, hsa-miR-7973, hsa-miR-7974, hsa-miR-7977, hsa-miR-8052, hsa-miR-8063,
hsa-miR-8066, hsa-miR-8071, hsa-miR-8073, hsa-miR-8076, hsa-miR-8077, hsa-miR-8079, hsa-miR-8082, hsa-miR-8085, hsa-miR-8087, hsa-miR-8089, hsa-miR-8485, hsa-miR-873-3p, hsa-miR-874-3p, hsa-miR-875-3p, hsa-miR-877-3p, hsa-miR-877-5p, hsa-miR-885-3p, hsa-miR-887-5p, hsa-miR-888-3p, hsa-miR-892c-3p, hsa-miR-9-5p, hsa-miR-920, hsa-miR-921, hsa-miR-92a-2-5p, hsa-miR-92a-3p,
hsa-miR-92b-3p, hsa-miR-93-5p, hsa-miR-938, hsa-miR-939-3p, hsa-miR-939-5p, hsa-miR-940, hsa-miR-942-5p, hsa-miR-944, hsa-miR-9500, hsa-miR-96-5p, hsa-miR-98-5p, hsa-miR-99a-5p

microRNA set: adenylate cyclase-activating G protein-coupled receptor signaling pathway (GO:0007189)
